microtubule-based movement
Canis lupus familiaris, Gene Ontology annotations

A microtubule-based process that results in the movement of organelles, other microtubules, or other cellular components. Examples include motor-driven movement along microtubules and movement driven by polymerization or depolymerization of microtubules.

Identifier: GO:0007018
Parent terms: is a microtubule-based process
Child terms with annotated genes: cilium movement (150); transport along microtubule (113); establishment of mitochondrion localization, microtubule-mediated (17); microtubule sliding (1); chromosome movement towards spindle pole (4); microtubule plus-end directed mitotic chromosome migration (1)
Aspect: biological process
Evidence codes: IBA biological aspect of ancestor; IEA electronic annotation

Genes annotated directly: involved in, IEA; IBA (20):
- KIF3C (kinesin family member 3C)
- KIF9 (kinesin family member 9)
- KIF23 (kinesin family member 23)
- A0A8I3PK56
- KIF20B (kinesin family member 20B)
- KIF12 (kinesin family member 12)
- KIF22 (kinesin family member 22)
- CENPE (centromere protein E)
- KIF2C (kinesin family member 2C)
- DYNC1LI1 (dynein cytoplasmic 1 light intermediate chain 1)
- KIF2B (kinesin family member 2B)
- KIF21A (kinesin family member 21A)
- KIF20A (kinesin family member 20A)
- KIF19 (kinesin family member 19)
- DYNC1LI2 (dynein cytoplasmic 1 light intermediate chain 2)
- KIF7 (kinesin family member 7)
- KIF6 (kinesin family member 6)
- A0A8I3PTW6
- KIF14 (kinesin family member 14)
- KIF13B (kinesin family member 13B)

Genes annotated directly: involved in, IEA (60):
- A0A8I3MC67
- A0A8I3MWS8
- A0A8I3MY17
- A0A8I3P0L5
- BICD2 (BICD cargo adaptor 2)
- DNAH1 (dynein axonemal heavy chain 1)
- DNAH11 (dynein axonemal heavy chain 11)
- DNAH12 (dynein axonemal heavy chain 12)
- DNAH14 (dynein axonemal heavy chain 14)
- DNAH17 (dynein axonemal heavy chain 17)
- DNAH2 (dynein axonemal heavy chain 2)
- DNAH3 (dynein axonemal heavy chain 3)
- DNAH5 (dynein axonemal heavy chain 5)
- DNAH6 (dynein axonemal heavy chain 6)
- DNAH7 (dynein axonemal heavy chain 7)
- DNAH8 (dynein axonemal heavy chain 8)
- DNAH9 (dynein axonemal heavy chain 9)
- DNAI1 (dynein axonemal intermediate chain 1)
- DNAI2 (dynein axonemal intermediate chain 2)
- DNAI3 (dynein axonemal intermediate chain 3)
- DNAI4 (dynein axonemal intermediate chain 4)
- DYNC1H1 (dynein cytoplasmic 1 heavy chain 1)
- DYNC1I1 (dynein cytoplasmic 1 intermediate chain 1)
- DYNC1I2 (dynein cytoplasmic 1 intermediate chain 2)
- DYNC2I2 (dynein 2 intermediate chain 2)
- DYNLRB2 (dynein light chain roadblock-type 2)
- IFT81 (intraflagellar transport 81)
- KIF11 (kinesin family member 11)
- KIF13A (kinesin family member 13A)
- KIF15 (kinesin family member 15)
- KIF16B (kinesin family member 16B)
- KIF17 (kinesin family member 17)
- KIF18A (kinesin family member 18A)
- KIF18B (kinesin family member 18B)
- KIF1A (kinesin family member 1A)
- KIF1B (kinesin family member 1B)
- KIF1C (kinesin family member 1C)
- KIF21B (kinesin family member 21B)
- KIF24 (kinesin family member 24)
- KIF25 (kinesin family member 25)
- KIF26A (kinesin family member 26A)
- KIF26B (kinesin family member 26B)
- KIF27 (kinesin family member 27)
- KIF2A (kinesin family member 2A)
- KIF3A (kinesin family member 3A)
- KIF3B (kinesin family member 3B)
- KIF4A (kinesin family member 4A)
- KIF5A (kinesin family member 5A)
- KIF5B (kinesin family member 5B)
- KIF5C (kinesin family member 5C)
- KIFC1 (kinesin family member C1)
- KIFC2 (kinesin family member C2)
- KIFC3 (kinesin family member C3)
- KLC1 (kinesin light chain 1)
- KLC3 (kinesin light chain 3)
- KTN1 (kinectin 1)
- LOC102153289 (kinesin-like protein KIF28P)
- LOC119877744 (dynein light chain roadblock-type 1)
- LOC489893 (kinesin-like protein KIF19)
- RABL2B (RAB, member of RAS oncogene family like 2B)

Genes annotated directly: involved in, IBA; IEA (8):
- DRC5 (dynein regulatory complex subunit 5)
- DYNLT1 (dynein light chain Tctex-type 1)
- DYNLT2B (dynein light chain Tctex-type 2B)
- DYNLT3 (dynein light chain Tctex-type 3)
- DYNLT4 (dynein light chain Tctex-type 4)
- DYNLT5 (dynein light chain Tctex-type family member 5)
- KIFAP3 (kinesin associated protein 3)
- KLC4 (kinesin light chain 4)

Further genes annotated to more specific terms (231):
A0A8I3NQY1, A0A8I3NRS6, A0A8I3NTK6, A0A8I3P4P5, A0A8I3PR12, A0A8I3PRG4, A0A8I3PT12, A0A8I3RSS6, A0A8I3S0P8, A0A8I3S8X7, ACTR10, ACTR1A, ACTR1B, ADCY10, ADCY3, ADPRS, AKAP3, AKAP4, AP3B1, AP3B2, AP3D1, AP3M1, AP3M2, AP3S1, AP3S2,
ARHGAP21, ARL8A, ARL8B, ARMC10, ARMC12, ARMC2, ARMCX1, ARMCX2, ARMCX3, ARMCX6, ATG5, ATP2B4, BBOF1, BICD1, BICDL1, BICDL2, BLOC1S1, BLOC1S2, BLOC1S3, BLOC1S4, BORCS5, CABS1, CAMSAP3, CATSPER1, CATSPER2,
CATSPER3, CATSPER4, CATSPERE, CATSPERZ, CCDC146, CCDC181, CCDC39, CCDC40, CCDC63, CEP131, CEP78, CFAP107, CFAP157, CFAP161, CFAP20, CFAP206, CFAP210, CFAP221, CFAP251, CFAP276, CFAP43, CFAP44, CFAP47, CFAP52, CFAP54,
CFAP61, CFAP65, CFAP68, CFAP70, CFAP77, CFAP90, CFAP95, CFAP97D1, CILK1, CIMIP2A, CIMIP2C, CLIP3, CLN3, COPG1, COPG2, CYB5D1, DNAAF1, DNAAF11, DNAAF19, DNAAF2, DNAAF4, DNAAF5, DNAAF6, DRC4, DRC7,
DRC9, DTNBP1, DUSP21, DYNC2I1, DYNC2LI1, DYNLL1, DZIP1, EFCAB9, EFHB, EFHC2, ENKUR, FYCO1, GK2, GRK2, HAP1, HDAC6, HIF1A, HOATZ, HSBP1, HSPB1, HTT, HYDIN, IFT122, IFT140, IFT172,
IFT25, IFT27, IFT43, IFT46, IFT52, IFT54, IFT56, IFT57, IFT74, IFT88, ING2, IQUB, KATNB1, KIFBP, LCA5, LCA5L, LOC119868745, LOC119869086, LOC119881789, LRRC23, LRRC46, LZTFL1, MAK, MEIG1, MGARP,
MNS1, MREG, NDE1, NDEL1, NEFL, NME5, NME7, NME8, ODAD1, ODAD3, ODAD4, OFD1, PACRG, PAFAH1B1, PCM1, PEX14, PIERCE2, PRSS55, PURA, QRICH2, RAB17, RAB1A, RHOT1, RIBC1, RIBC2,
RPGR, RSPH4A, RSPH9, SEPTIN12, SLC9B2, SPACA9, SPAG17, SPAG6, SPAG8, SPEF2, SPEM1, SPG11, SPMIP10, SPMIP11, SPMIP6, SPMIP8, SPMIP9, SSX2IP, STAU1, STAU2, SUN1, SUN2, SYBU, TBC1D21, TEKT1,
TEKT3, TEKT4, TEKT5, TEKTIP1, TEKTL1, TMEM108, TMEM201, TMEM217, TMEM230, TMEM232, TNP1, TPGS1, TRAK1, TRAK2, TRIM46, TSSK4, TSSK6, TTC12, TTC21A, TTC21B, TTC29, TTC30A, TTLL3, TTLL5, TTLL8,
TUBB4B, TXNDC2, WDR19, WDR35, YIF1B, ZMYND12
